photoreceptor activity
Mus musculus, miEAA, miRPathDB GO Molecular function mature

microRNAs (9):
- mmu-miR-1191b-3p
- mmu-miR-1224-5p
- mmu-miR-130a-3p
- mmu-miR-130b-3p
- mmu-miR-301a-3p
- mmu-miR-3079-5p
- mmu-miR-34b-3p
- mmu-miR-466f-5p
- mmu-miR-7650-3p
